Organism: Xenopus laevis
Source: Alliance of Genome Resources disease annotations
Evidence codes: IEA electronic annotation

Associated genes (43):
- ankk1.L (ankyrin repeat and kinase domain containing 1 L homeolog): implicated via orthology, IEA based on ANKK1 (Hsa)
- arrb2.L (arrestin beta 2 L homeolog): marker via orthology, IEA based on ARRB2 (Hsa)
- arrb2.S (arrestin beta 2 S homeolog): marker via orthology, IEA based on ARRB2 (Hsa)
- avp.L (arginine vasopressin L homeolog): marker via orthology, IEA based on AVP (Hsa)
- avp.S (arginine vasopressin S homeolog): marker via orthology, IEA based on AVP (Hsa)
- bdnf.L (brain-derived neurotrophic factor L homeolog): marker via orthology, IEA based on BDNF (Hsa)
- bdnf.S (brain-derived neurotrophic factor S homeolog): marker via orthology, IEA based on BDNF (Hsa)
- bmper.L (BMP binding endothelial regulator L homeolog): implicated via orthology, IEA based on BMPER (Hsa)
- c3.L (complement C3 L homeolog): marker via orthology, IEA based on C3 (Hsa)
- c3.S (complement C3 S homeolog): marker via orthology, IEA based on C3 (Hsa)
- c9.L (complement C9 L homeolog): implicated via orthology, IEA based on C9 (Hsa)
- comt.2.S (catechol-O-methyltransferase gene 2 S homeolog): implicated via orthology, IEA based on COMT (Hsa)
- comt.L (catechol-O-methyltransferase L homeolog): implicated via orthology, IEA based on COMT (Hsa)
- comt.S (catechol-O-methyltransferase S homeolog): implicated via orthology, IEA based on COMT (Hsa)
- crp.2.L (C-reactive protein, pentraxin-related, gene 2 L homeolog): marker via orthology, IEA based on CRP (Hsa)
- crp.2.S (C-reactive protein, pentraxin-related, gene 2 S homeolog): marker via orthology, IEA based on CRP (Hsa)
- crp.4.L (C-reactive protein, pentraxin-related, gene 4 L homeolog): marker via orthology, IEA based on CRP (Hsa)
- crp.L (C-reactive protein, pentraxin-related L homeolog): marker via orthology, IEA based on CRP (Hsa)
- cyp2d6.S (ytochrome P450 family 2 subfamily D member 6 S homeolog): implicated via orthology, IEA based on CYP2D6 (Hsa)
- drd2.L (dopamine receptor D2 L homeolog): implicated via orthology, IEA based on DRD2 (Hsa)
- drd2.S (dopamine receptor D2 S homeolog): implicated via orthology, IEA based on DRD2 (Hsa)
- gal.2.L (galanin prepropeptide, gene 2 L homeolog): implicated via orthology, IEA based on GAL (Hsa)
- gal.2.S (galanin prepropeptide, gene 2 S homeolog): implicated via orthology, IEA based on GAL (Hsa)
- galr1.L (galanin receptor 1 L homeolog): implicated via orthology, IEA based on GALR1 (Hsa)
- galr1.S (galanin receptor 1 S homeolog): implicated via orthology, IEA based on GALR1 (Hsa)
- grk6.L (G protein-coupled receptor kinase 6 L homeolog): marker via orthology, IEA based on GRK6 (Hsa)
- grk6.S (G protein-coupled receptor kinase 6 S homeolog): marker via orthology, IEA based on GRK6 (Hsa)
- nav3.L (neuron navigator 3 L homeolog): implicated via orthology, IEA based on NAV3 (Hsa)
- nav3.S (neuron navigator 3 S homeolog): implicated via orthology, IEA based on NAV3 (Hsa)
- ngf.L (nerve growth factor L homeolog): implicated via orthology, IEA based on NGF (Hsa)
- ngf.S (nerve growth factor S homeolog): implicated via orthology, IEA based on NGF (Hsa)
- oprd1.L (opioid receptor delta 1 L homeolog): implicated via orthology, IEA based on OPRD1 (Hsa)
- oprd1.S (opioid receptor delta 1 S homeolog): implicated via orthology, IEA based on OPRD1 (Hsa)
- oprk1.L (opioid receptor kappa 1 L homeolog): implicated via orthology, IEA based on OPRK1 (Hsa)
- oprk1.S (opioid receptor kappa 1 S homeolog): implicated via orthology, IEA based on OPRK1 (Hsa)
- oprm1.L (opioid receptor, mu 1 L homeolog): implicated via orthology, IEA based on OPRM1 (Hsa)
- oprm1.S (opioid receptor, mu 1 S homeolog): implicated via orthology, IEA based on OPRM1 (Hsa)
- pomc.L (proopiomelanocortin L homeolog): marker via orthology, IEA based on POMC (Hsa)
- pomc.S (proopiomelanocortin S homeolog): marker via orthology, IEA based on POMC (Hsa)
- ttc9.L (tetratricopeptide repeat domain 9 L homeolog): implicated via orthology, IEA based on TTC9 (Hsa)
- ttc9.S (tetratricopeptide repeat domain 9 S homeolog): implicated via orthology, IEA based on TTC9 (Hsa)
- vegfa.L (vascular endothelial growth factor A L homeolog): implicated via orthology, IEA based on VEGFA (Hsa)
- vegfa.S (vascular endothelial growth factor A S homeolog): implicated via orthology, IEA based on VEGFA (Hsa)

Further genes annotated to more specific terms (53):
gdnf.S, gabbr1.L, aldh2.L, chrm2.S, creb1.L, grin2a.L, gabrg2.L, tph2.S, chrm2.L, crhbp.L, ntrk2.S, bchel.L, gdnf.L, cnr1.L, htr3a.L, bchel.S, th.S, creb1.S, npy5r.L, npy5r.S, adra1a.S, cyp2b6.L, ttc12.L, gad1.L, hcrt.S,
hcrt.L, bche.S, crhbp.S, tph2.L, gad1.2.L, gabbr1.S, htr3a.S, th.L, adra1a.L, grin2a.S, bche.L, nr3c1.L, nr3c1.S, gabrg2.S, cnr1.S, ntrk2.L, gad1.2.S, gad2.L, gria1.L, drd4.L, gabrb3.S, ache.L, gabrb3.L, tph1.L, gria1.S,
ache.S, drd4.S, gad1.S

Disease: opiate dependence
A drug dependence that involves the continued use of opiate drugs despite despite problems related to use of the substance.
Identifier: DOID:2559
Synonyms: Disorder, Opioid-Related; Narcotic Abuse; Narcotic Abuses; Narcotic Addiction; Narcotic Dependence; ODS1
Parent terms: is a Narcotic-Related Disorders; is a drug dependence
Child terms with annotated genes: morphine dependence (3); heroin dependence (71)
